# positive regulation of cytokinesis

Organism: Drosophila melanogaster
Source: Gene Ontology annotations
Aspect: biological process
Evidence codes: IBA biological aspect of ancestor; IEA electronic annotation; IMP mutant phenotype

Any process that activates or increases the frequency, rate or extent of the division of the cytoplasm of a cell, and its separation into two daughter cells.

Genes annotated directly (3):
- Cdc14 (Cell division cycle 14): involved in, IBA
- CG15564 (uncharacterized protein): involved in, IEA; IBA
- Gorab (Golgin, RAB6 interacting): involved in, IMP PMID:29892014

Identifier: GO:0032467
Synonyms: up regulation of cytokinesis; up-regulation of cytokinesis; upregulation of cytokinesis
Parent terms: is a regulation of cytokinesis; is a positive regulation of cell division; is a positive regulation of cell cycle process
Regulates: positively regulates cytokinesis
